# ZNF608 (zinc finger protein 608)

Organism: Homo sapiens
Source: ChEA3 tissue library, circulatory
Content: genes co-expressed with the factor in samples of this tissue

Co-expressed genes (300):
VGLL4 DAPK1 JCAD HIP1 MANSC1 FGD5 WWC3 SNCA ASRGL1 CEP68 ZNF521 CAVIN2 ERG RALGAPA2 CTBP2 TAL1 USP44 MTUS1 EXOC6 SHE HHEX CRYBG1 CLEC14A F2R SHROOM4
MMRN1 CALCRL NXN C1orf115 MYO5C SCARA3 PRICKLE1 BEND7 PRCP FAM78A FLI1 PRXL2A PIK3C2B TFPI FOXO1 MYRIP VWF ANKS1A RAB15 MARCHF8 CTNND1 HOXD8 TCN2 CD109 WWTR1
GIMAP1 CASP10 PRKCH SMARCC2 ELAPOR2 TSPAN18 PALMD NUMA1 TIPE1 YPEL1 PECAM1 PURG F11R TSPAN12 SPTLC2 ADGRG6 RHOBTB1 HOXA10 ZNF711 LEPR KIAA1671 LDB2 FLT4 NPR1 MAP3K3
PBX2 MAML3 ZDHHC14 FNBP1L NYNRIN EPB41 MED12 LRIG3 ATP9A PROCR AR TNFSF10 SMAD1 HOXA9 CLU ARRB1 HOXA7 GTF2I ST6GAL1 RGS12 KDM3B MDK LRRC37A4P ELK3 GIPC2
ALDH1A2 TLE2 TIE1 BMP4 MMRN2 HOXA11 CCDC88C RPS6KA2 ZNF496 SPOP DGLUCY IL3RA SNCAIP TMCC3 ARHGAP31 PLCG1 BMX PPP1R3B NHSL2 ADD1 TIAM2 TMEM123 EMCN HOXA6 C1QTNF5
BMPR2 FRMD4B ELMO1 DCHS1 ST6GALNAC3 CNNM3 CCNJ LDLRAD3 GIMAP8 SPNS2 LATS2 HMG20A WASF2 RNF144A STARD8 VASH1 SEMA6C ACE ENTPD1 BRD3 CADPS2 OSBP2 HLA-E DACH1 TSHZ1
ADCY4 ERMP1 TSPYL3 ZSCAN16 WSB1 SETDB1 BFSP1 HOXA5 CHST15 MTMR10 CCDC121 MARCKSL1 CLDN3 NINL ANP32A PTPRB FAM174B HERC2P2 TP53INP1 SHROOM2 ZNF346 FAM124B USP51 SH3D19 BEX4
USP31 LPCAT2 IGF2BP1 TAMALIN CYYR1 ECSCR EPHB4 ZCCHC3 RTL10 HIP1R GPR146 RBMS2 ITGA6 GIMAP2 CTTNBP2NL TRAF7 KLHL13 FRY PRPSAP1 AQP1 VWFP1 BMP6 MYEF2 FAM43A RBMX
WSCD1 LTA4H DELE1 CFI KIF26A THSD7A MLLT6 CPT1A RGL2 HAUS4 SOX4 AC009336.19 CSGALNACT1 TRIM5 TMEM88 SULT1C4 CCDC25 ARHGEF37 DCAF12L1 CDC42BPA INPP5D MYO6 KLHL4 ZMYM3 LRRC37A17P
UNC13B RAPGEF1 ITGA10 RAB3D HTR1B GARRE1 BLMH MAP3K11 FRAT1 ARAP3 PPP2R5A MID2 TNFRSF11A SKAP2 PTCH1 C1QTNF6 HOXD4 ABLIM1 NOD1 THSD1 TSPAN6 MTMR12 CGNL1 LRRC8C CTDSP2
EFCC1 DIPK1B CAV1 LMO2 TM4SF1 TMEM245 TPD52 C1orf226 RHOJ NRG3 TMCC1 GASK1B CCM2L ABCG2 LBR STOM DAB2IP MAPRE2 ITPRID2 MDFI BCR RGS3 BMF UBE2R2 CTCF
LIMS1 ZNF423 CHD4 PLD1 ASH2L STAT5B ANGEL1 KLHL3 ADAMTS7P1 PHF2 ZBED3 SLC30A3 SLC25A29 TAOK2 GLI3 ARVCF TGM2 CCNY MECOM MEX3A EFNB2 SELENON SLC35E2B NOA1 TSPAN14
